Organism: Mus musculus
Source: Gene Ontology annotations
Aspect: molecular function
Evidence codes: IBA biological aspect of ancestor; IEA electronic annotation; ISO sequence orthology; ISS sequence or structural similarity

Genes annotated directly (6):
- Aldh1a7: enables, IBA; ISO
- Aldh3b1: enables, IEA
- Aldh1a1: enables, IEA; ISS; IBA; ISO
- Adh4: enables, IEA; ISO
- Aldh1b1: enables, IEA; ISO
- Aldh3a1: enables, IEA; ISO

GO term: benzaldehyde dehydrogenase (NAD+) activity
Catalysis of the reaction: benzaldehyde + NAD+ + H2O = benzoate + NADH + H+.
Identifier: GO:0018479
Parent terms: is a aldehyde dehydrogenase (NAD+) activity
